Leber congenital amaurosis
Caenorhabditis elegans, Alliance of Genome Resources disease annotations

A retinal disease that is characterized by nystagmus, sluggish or no pupillary responses, and severe vision loss or blindness.

Identifier: DOID:14791
Synonyms: congenital amaurosis of retinal origin; congenital retinal blindness; dysgenesis neuroepithelialis retinae; hereditary epithelial dysplasia of retina; hereditary retinal aplasia; heredoretinopathia congenitalis
Parent terms: is a physical disorder; is a retinal disease; is a Hereditary Eye Diseases
Child terms with annotated genes: Senior-Loken syndrome (5); Leber congenital amaurosis 9 (2); Leber congenital amaurosis 2 (2); Leber congenital amaurosis 1 (8); Leber congenital amaurosis 8 (1); Leber congenital amaurosis 16 (1); Leber congenital amaurosis 15 (1); Leber congenital amaurosis 11 (1); Leber congenital amaurosis 6 (1); Leber congenital amaurosis 13 (1); Leber congenital amaurosis 4 (1); Leber congenital amaurosis 7 (2); Leber congenital amaurosis with early-onset deafness (1); spondyloepiphyseal dysplasia, sensorineural hearing loss, intellectual developmental disorder, and Leber congenital amaurosis (2)
Evidence codes: IEA electronic annotation

Associated genes (22):
- aipr-1 (AIP/AIPL N-terminal FKBP-type PPIase domain-containing protein): implicated via orthology, IEA based on AIPL1 (Hsa)
- cct-2 (T-complex protein 1 subunit beta): implicated via orthology, IEA based on CCT2 (Sce), Cct2 (Mmu)
- crb-1 (uncharacterized protein): implicated via orthology, IEA based on CRB1 (Hsa), crb (Dme)
- DC2.5 (DeHydrogenases, Short chain): implicated via orthology, IEA based on ENV9 (Sce)
- dhs-1 (Retinol dehydrogenase 12-like): implicated via orthology, IEA based on ENV9 (Sce)
- dhs-22 (DeHydrogenases, Short chain): implicated via orthology, IEA based on ENV9 (Sce)
- dhs-7 (NAD(P)-binding protein): implicated via orthology, IEA based on ENV9 (Sce)
- dhs-8 (SDR family NAD(P)-dependent oxidoreductase): implicated via orthology, IEA based on ENV9 (Sce)
- E04F6.15 (DeHydrogenases, Short chain): implicated via orthology, IEA based on ENV9 (Sce)
- F32A5.8 (DeHydrogenases, Short chain): implicated via orthology, IEA based on ENV9 (Sce)
- gcy-1 (Receptor-type guanylate cyclase gcy-1): implicated via orthology, IEA based on gucy2f (Dre)
- gcy-14 (Receptor-type guanylate cyclase gcy-14): implicated via orthology, IEA based on gucy2f (Dre)
- gcy-2 (pseudo): implicated via orthology, IEA based on gucy2f (Dre)
- gcy-20 (Receptor-type guanylate cyclase gcy-20): implicated via orthology, IEA based on gucy2f (Dre)
- gcy-22 (Receptor-type guanylate cyclase gcy-22): implicated via orthology, IEA based on gucy2f (Dre)
- gcy-27 (Receptor-type guanylate cyclase gcy-27): implicated via orthology, IEA based on gucy2f (Dre)
- gcy-3 (Guanylate cyclase;Receptor-type guanylate cyclase gcy-3): implicated via orthology, IEA based on gucy2f (Dre)
- hum-6 (Unconventional myosin heavy chain 6): implicated via orthology, IEA based on MYO7A (Hsa)
- irk-3 (IRK_C domain-containing protein;Inward rectifier potassium channel C-terminal domain-containing protein): implicated via orthology, IEA based on kcnj13 (Dre)
- K10H10.6 (Ketoreductase domain-containing protein): implicated via orthology, IEA based on ENV9 (Sce)
- magu-2 (MAGUK p55 subfamily member 5): implicated via orthology, IEA based on Pals1 (Mmu)
- odr-1 (guanylate cyclase): implicated via orthology, IEA based on gucy2f (Dre)

Further genes annotated to more specific terms (15):
nphp-1, nmat-2, ttx-1, tub-1, bcmo-2, mks-5, nmat-1, tmem-218, T22D1.3, dyf-2, bcmo-1, dyf-11, tbb-4, ceh-37, nphp-4
